Organism: Homo sapiens
Source: miEAA, GO Annotations indirect mature

microRNAs (109):
hsa-miR-6133, hsa-miR-1228-3p, hsa-miR-4739, hsa-miR-150-5p, hsa-miR-7107-5p, hsa-miR-520e-3p, hsa-miR-20b-5p, hsa-miR-8087, hsa-miR-485-5p, hsa-miR-520a-3p, hsa-miR-6778-3p, hsa-miR-484, hsa-miR-93-5p, hsa-miR-6771-3p, hsa-miR-335-5p, hsa-miR-3663-5p, hsa-miR-619-5p, hsa-miR-302a-3p, hsa-miR-6827-3p, hsa-miR-520g-3p, hsa-miR-548ac, hsa-miR-758-3p, hsa-miR-519d-3p, hsa-miR-6506-5p, hsa-miR-6747-3p,
hsa-miR-3155a, hsa-miR-17-5p, hsa-miR-6834-5p, hsa-miR-520d-3p, hsa-miR-5688, hsa-miR-495-3p, hsa-miR-125a-3p, hsa-miR-4779, hsa-miR-106b-5p, hsa-miR-6131, hsa-miR-302b-3p, hsa-miR-4454, hsa-miR-1321, hsa-miR-548d-3p, hsa-miR-302e, hsa-miR-4478, hsa-miR-548aj-3p, hsa-miR-92a-3p, hsa-miR-6848-3p, hsa-miR-4435, hsa-miR-4684-5p, hsa-miR-6129, hsa-miR-6734-5p, hsa-miR-3155b, hsa-miR-4510,
hsa-miR-5587-5p, hsa-miR-20a-5p, hsa-miR-548ae-3p, hsa-miR-4731-5p, hsa-miR-6127, hsa-miR-4446-5p, hsa-miR-92b-3p, hsa-miR-4649-3p, hsa-miR-6801-5p, hsa-miR-6130, hsa-miR-1-3p, hsa-miR-373-3p, hsa-miR-6849-3p, hsa-miR-6089, hsa-miR-4285, hsa-miR-372-3p, hsa-miR-5008-5p, hsa-miR-548x-3p, hsa-miR-6884-5p, hsa-miR-586, hsa-miR-1249-5p, hsa-miR-151a-5p, hsa-miR-302c-3p, hsa-miR-548h-3p, hsa-miR-6843-3p,
hsa-miR-3934-5p, hsa-miR-1250-3p, hsa-miR-5089-5p, hsa-miR-520b-3p, hsa-miR-1224-3p, hsa-miR-548z, hsa-miR-4756-5p, hsa-miR-548aq-3p, hsa-miR-3190-5p, hsa-miR-26b-5p, hsa-miR-520c-3p, hsa-miR-520h, hsa-miR-3929, hsa-miR-6875-5p, hsa-miR-1226-5p, hsa-miR-340-3p, hsa-miR-1234-3p, hsa-miR-512-3p, hsa-miR-19a-3p, hsa-miR-526b-3p, hsa-miR-764, hsa-miR-32-5p, hsa-miR-106a-5p, hsa-miR-548ah-3p, hsa-miR-548j-3p,
hsa-miR-5589-5p, hsa-miR-6797-5p, hsa-miR-151b, hsa-miR-186-3p, hsa-miR-302d-3p, hsa-miR-548am-3p, hsa-miR-548bb-3p, hsa-miR-3126-5p, hsa-miR-338-3p

microRNA set: toll-like receptor 7 signaling pathway (GO:0034154)
